Gene set: Anemia, Hemolytic
Species: Homo sapiens
Database: Harmonizome dataset CTD Gene-Disease Associations
Link: http://ctdbase.org/detail.go?type=disease&acc=MESH:D000743
Set type: disease
Association: gene-disease associations by manual literature curation
Measurement: association by literature curation

Genes (2824):
TPI1, SLC4A1, HMOX1, EPO, ITPA, SPTB, G6PD, GPI, GCLC, IFNA2, GSR, CASP3, IL6, TNF, BAX, CAT, BCL2, GSTP1, CYP3A4, IL1B, IFNG, DDIT3, TP53, CYP2C9, ABCB1,
CYP1A1, ABCC2, CCL2, MYC, BCL2L1, CDKN1A, FAS, FOS, SLC22A7, CASP8, CYP1A2, GADD45A, VEGFA, SLC22A2, ALB, CLU, PTGS2, EGR1, AKT1, CXCL8, MPO, RELA, CDKN1B, IL10, SLC22A1,
HSPA1A, CYP2C19, ABCC3, TGFB1, MAPK3, ABCC1, SLC22A6, MAPK1, CASP9, EDN1, JUN, CCND1, NR3C1, SLC22A8, IL1A, NQO1, ATF3, HSPA8, UGT1A1, BIRC5, PARP1, ABCC4, NOS2, SERPINE1, ICAM1,
CTSB, EGFR, IL4, CYP2E1, VCAM1, RB1, SOD2, ABCG2, NUPR1, NFKBIA, GCLM, GSK3B, ALDH1A1, DUSP1, TNFSF10, UNG, CYP1B1, PCNA, H2AX, STAT3, CALR, IGFBP3, NRP1, SAT1, IGF1,
SPP1, ABCB11, CD44, CFLAR, SLC22A9, PPARG, CYP2C8, HIF1A, DHFR, NFKB1, GDF15, IL2, EGF, SOD1, CTNNB1, CEBPB, CDK2, NR1I2, ODC1, MDM2, PPARA, ISYNA1, CDH1, SLC2A3, MKI67,
TAGLN, ASNS, CTSD, NFE2L2, GPX1, CCND3, NAT2, SLC3A2, PTGS1, HSPA5, HSPA1B, S100A9, PRL, MMP9, WIPI1, MCL1, CYP2D6, CXCL2, F3, HSPD1, KLF4, ERBB2, E2F1, CASP6, S100A8,
HERPUD1, BTG2, IFRD1, CDA, NOS3, MMP2, POR, SLC7A11, INHBE, CCN1, SRXN1, MARCKS, COL1A1, APOE, MAPK8, BRCA1, NR1I3, TXNRD1, PA2G4, EPHX1, GSTM1, CES2, TIMP1, BTG3, AGT,
UGT1A3, BSCL2, XBP1, DEPP1, BNIP3, TRIB3, GSN, G0S2, CHEK1, ATF4, ID2, UGT1A6, ATM, HSPB1, THBS1, DPYD, CXCL10, ABHD4, AURKA, UCP2, CCN2, MMP3, HSPE1, CCNE1, CCNG1,
CCNB1, IDI1, PLAT, TNFRSF10B, RRM2, PGD, ARL6IP5, FASLG, F2, PALLD, CYCS, EGR2, ETS2, APP, CYP2B6, CASP7, PDLIM7, XIAP, SNCA, PIR, IGFBP2, PLSCR1, LCN2, IGFBP1, SRC,
PLA2G4A, CKB, MGMT, GSTT1, GSTA1, TOB1, NEDD9, CDC6, ALDOA, BMP2K, PDIA4, WEE1, DDIT4, IGF1R, CITED2, UGT1A8, TIMP2, BID, ABHD2, LMNA, HPGD, IL18, CCL3, BCL2L11, TCF7L2,
GEM, TMSB10, TUBA1A, CXCL1, LEP, GSTA2, EIF3A, IRS1, KRT8, VIM, ALAS2, PDIA3, FKBP5, AFP, CTSL, OAT, PPP1R15A, REN, GPX3, CSF2, FDFT1, TGFB2, MAPK14, KCNH2, BAK1,
EIF4EBP1, MAOA, YWHAE, KLF6, HSD17B4, GNAT1, GLDC, SGK1, LAMC2, PCK1, JUND, LGALS3, VLDLR, HBEGF, SLC22A11, AKAP12, SLC22A5, CCNG2, HGF, PPP3CA, HSF1, ATP1A1, ACTA1, RPSA, CDK1,
GSTM3, CCL5, S100A6, TYMP, CPT1A, RAD51, UGT1A10, CAV1, BACH1, APAF1, ANXA2, BBC3, LGALS3BP, CYBA, TCF4, SLC16A6, BAD, CHUK, FOSL1, APOB, ABCC6, FGA, NINJ1, CMPK2, MAGED1,
AIFM1, S100A10, PFKFB3, BIRC2, SDF2L1, CP, CYP3A5, FGF2, CASP1, MCAM, STC2, ACIN1, DNMT1, ANGPTL4, AHR, TCF3, CD9, TFRC, FMO1, IL12B, CCNB2, CSNK2A1, ADD3, VGF, NFATC3,
SLC16A1, GAMT, STAT6, DKK1, EDNRB, INSIG1, TIFA, MT1A, NAP1L1, ZFP36L1, BMP4, PCTP, BIN1, PKLR, GSTO1, GJB1, MUC1, MYBL2, CDC42, TJP1, LOX, S100A11, ARHGDIA, RNASE4, LDLR,
SLC22A3, MAP2K6, G6PC1, FASN, CIDEB, MMP13, JAK1, PHLDA3, PHLDA2, ATF5, AKR1C2, PIK3R1, TCF7, ACO2, DNAJA1, BCAR3, CEBPD, HSPA9, HMGCS1, SP1, HSPA4L, DUT, SERPINB2, KIF3A, RRAS2,
LSP1, DNAJC3, RGS2, KLF9, GPAT3, GFRA3, LDB2, MMP1, ZEB1, C3, TF, S100A4, EPAS1, CD36, CCNA2, RPA3, NFKBIZ, CYP4A11, E2F8, GPX2, TOP2A, PON1, PTEN, ENPP1, IRF9,
BTG1, AKR7A3, HMGB2, BHLHE40, SLC1A2, ELOVL6, ADM, TSC22D3, TLR4, SQSTM1, COL18A1, SFN, STAT1, ANXA5, CHKA, RGS4, SESN1, CD74, SCD, XDH, GADD45B, ALDH2, TGM2, FABP1, UBC,
CHAC1, SOX4, PROC, ANKRD1, RPS19, MAP2K2, MSMO1, SLK, KRT23, USP2, UGT2B17, PBX3, SLC40A1, EIF2S1, EIF2AK3, CSTF3, TIPIN, MYO6, BCL6, NME1, GOT1, ANXA1, CDKN1C, LMCD1, SRM,
KCTD12, SLC12A3, PHIP, KLF5, POLA1, F2R, HMGB1, CHEK2, IL1RN, CD55, IGFBP4, ERBB3, INS, SMOX, GPNMB, FOSL2, HSP90B1, ABCB4, BIRC3, CDK4, BUB3, MTFR1, MAPKAPK2, CYFIP2, GRINA,
DMAC2L, TRIB2, CYC1, CKS2, GSTT2, PRELID3B, HTRA1, CLDN1, PRDX2, PPP1R15B, SYNCRIP, GADD45G, KRT17, GRN, CXCR4, PDGFA, CCND2, RFC3, NR2F2, MAP2K3, NUCLEOLIN, FANCG, FNBP1, MSH2, NAALAD2,
CRP, PPARD, AK4, ARRDC3, SLPI, SLC7A5, TFAP2A, ASL, SLC2A1, COL6A3, ATP1B1, CASP2, MEF2A, E2F3, PF4, TUBB6, TGFBR2, GPT, MFSD11, ARG1, MAFF, ATP2A2, MAP4K4, CMBL, NFIC,
PMAIP1, SLC11A2, SALL1, GAPDH, IL5, PLK1, NFKBIE, OTC, SLC5A3, PKM, STMN1, HMGCR, CDO1, GHR, FABP4, THNSL2, MAN2B2, RNF152, FAM171A1, TNFRSF11B, SERINC3, CAD, GINS1, VCL, NDRG2,
AKR1C3, CYP24A1, FADS2, PTK2, RGS16, RORA, TGIF1, SLC13A3, NPPA, CDC37, GTF2H5, HDAC1, BCL6B, KRT18, GMDS, UQCRB, WDR26, SEPHS1, COL1A2, HSP90AA1, TAP1, FN1, GAD1, CUEDC2, SLC23A2,
NBN, TGFA, SPTBN1, FOLR1, TRIM28, SDHC, DCXR, TP53INP1, F8, BLM, ALDH6A1, PRC1, NPPB, NAT1, PRDX1, GATA4, SELL, GFRA1, IL15RA, LSS, IER3, F10, UBE2C, PPARGC1A, ZFP36L2,
TPD52, FOXA1, RAB31, MCM6, TYMS, VWF, NFKB2, MPZL1, SEC31A, HMMR, NME7, TXNIP, CFI, DYNLL1, PAFAH1B1, IER5, IFITM1, MYL9, GAST, CPN1, MAP3K12, PPP1R2, TJP3, HEXA, ANXA4,
UGCG, LIPC, CBR1, LMNB1, ASS1, MBP, DNAJB1, INHBA, POMC, ACKR3, RBM3, NMT2, RGS10, SARS1, SLC25A13, ITGB2, B9D1, GTPBP1, PRLR, FGFR1, TRAFD1, FADS1, PCK2, ABCA1, ALAS1,
FLT1, ME1, PDXK, RBBP4, SELENBP1, SPHK1, CASP12, BRD2, AACS, HINT1, ALPL, UGDH, TAT, C1S, PDIA6, CAPN2, PSMB3, CTH, TFF3, RCOR1, SOCS6, SELE, CYP8B1, PLCG1, AREG,
CADPS2, HNRNPAB, ARHGEF3, RAB30, XPC, SRSF1, MYH10, CYP19A1, CDC25A, SERPINC1, SLC2A2, NCOA3, PSMA2, FABP2, FOXA2, APCS, ACTA2, EZR, TGFBI, TANK, TTL, H1-10, IFITM2, BICD2, LYPLAL1,
PDK4, NR1D1, ABCB5, ACO1, KCNK15, LDHB, SOCS2, ADH4, IGFBP5, CCL7, NR0B2, PRNP, SPARC, MIF, SSR3, NAV2, SPTLC2, PSAP, CDKN2A, HEYL, RBP1, ACHE, MAP2K4, CA3, SLC6A8,
PFKFB4, CLIP1, DTYMK, PPM1A, CAMK2A, ECH1, RPS6, CFTR, PDCD4, CX3CL1, MFGE8, NTN4, PRKD3, KCNK1, ATP5F1D, TRIM27, EBI3, ATP2A1, CPSF6, RPS6KA2, GFRA2, PPP1R9A, KIFAP3, DCN, DPP4,
APOA1, SULT1A1, MGST2, NEDD4L, TFPI, S1PR1, FST, DPYSL4, HSPH1, UGT1A7, HPCAL1, NFE2L1, PPP1CA, OSGIN1, BUB1B, PIM1, FANCL, NELFE, SH3BGRL3, NPHP4, GJA1, ACACB, ECHS1, BCAT1, CLIC1,
DDR1, PHKB, PRKCB, KIF20A, AGPAT4, EIF1AX, PJA2, CYP26A1, SFXN1, TNC, GZMA, SOAT1, BAZ1A, HSD11B2, CDC20, CYB5R3, BIK, CDC25B, EPHX2, ACSS2, MXI1, FHL2, FHL1, SPRR1A, DDIT4L,
SLC46A1, FGF21, ECT2, ECI1, ENC1, ID3, CYP2C18, PRKCSH, EIF4E2, SIVA1, SS18L2, ARHGEF19, EHHADH, WNT5A, ACAT1, ALCAM, PCSK6, ACAA1, OGA, TPP1, CRIP2, DBF4, PER3, STK39, BDNF,
HNF4A, ACACA, RASSF1, DUSP6, PLAU, GFAP, CREM, MFHAS1, SLC27A3, SNTG2, DNASE1, AGTPBP1, GASK1B, QSOX1, CSNK2A2, EIF1, PABPC1, ACSL6, CANX, ERCC1, FOXO1, TXN, HPRT1, ACSL1, POLR3D,
MTHFD2, RND3, SLC27A2, GLB1L, NT5E, NES, MCM7, CLDN4, GPC1, STAT5B, DDB2, HIGD1A, CDK5, HNRNPF, MR1, RNF19B, PURA, RFTN1, CUL4A, SMARCA5, MSH3, PDGFRA, PROS1, NRIP1, NREP,
ALOX5AP, PER1, LBP, NR4A1, LAMB1, AZIN1, EMP3, SRGN, ZFAND2A, KPNA2, RBP4, KIF23, KITLG, ISG15, PRDX6, LGALS1, RAF1, TYK2, EPN2, LZTFL1, PCCB, SATB1, SHMT1, RAMP2, SPON1,
DPYSL2, PGRMC1, PDPK1, EIF5, ADA, AP3S2, B3GALNT2, GPR137C, RXRA, GSS, PBK, FCGR2B, ENTPD5, SLCO2A1, LOXL1, ZBTB20, COL3A1, PRP4K, MFN2, RETREG1, JDP2, ZFP36, EEF2, GPX4, NCOR1,
HDC, SPDL1, PHYH, LOXL2, NOCT, RAMP1, PIGA, EPCAM, TUBB, GPAM, EIF2A, PTPMT1, ONECUT2, CDC42SE2, RHOB, ATG4B, AFMID, TSC22D1, OSBPL7, SYT13, GPR39, SSX2IP, PKIA, KNL1, SMTN,
SMURF2, MAGED2, GRB7, PSMB2, SLC4A4, TMSB4X, BCL2L2, ACOX2, RRM2B, MMP14, NRG1, CALCA, DES, NDRG1, TK1, GSTA3, SMAD7, OLFML3, TNFAIP8, PSMC2, SORT1, GINS2, SMC2, TUBA8, UROD,
HMGN1, SCG5, ABHD14B, HMGCS2, AQP3, EMP1, BNIP3L, MAP3K1, RAD50, ADPGK, FXR2, CRYAB, GDF11, MAPK9, MICAL1, BRMS1, CTSH, PPL, MDK, FSHB, IKBKB, RXRG, NGF, MAP2K1, TPM1,
INKA2, LPP, ANK1, PRDM2, KDELR2, RHOBTB3, DIPK1C, TTR, BCLAF1, APOC1, GRB10, TCF19, P4HA1, ELF3, HSD17B2, MME, ENO1, AKR1B1, TMPO, CD68, GJB2, ABCC5, DNMT3B, CBS, ADAM19,
MGAT2, ARL4C, NDUFA3, SELENOM, ZNF217, PSMA1, NR2F1, TUBB1, EPC2, SIN3A, HPS1, PI4KB, ATP7B, SLC20A1, HSPA2, DUSP5, PLG, JUNB, PCSK9, FAT1, SERPINA3, PROCR, CKAP2, ST6GAL1, AHCY,
FBLN1, PPP1R1B, ENDOD1, TSHZ1, DYNC1H1, NAB1, UCK2, PCP4L1, SLC2A9, CREBBP, ERCC4, CLK1, ACTB, WARS1, TFDP1, CD63, TNFRSF19, GATA3, CDADC1, TCAP, CERS5, TRIP6, UGGT2, GCOM1, LPIN3,
CALM1, YBX3, AVPI1, SESN2, TRAF5, GPLD1, NEXN, CLTB, NFIL3, MX1, HHEX, SLC30A1, PDGFRB, LPAR1, PSMB9, PSMB4, RSAD2, ABCD3, UBE2T, FMO5, TDG, AP1S1, COX6A1, SLC47A1, PFN1,
FNDC3B, MAG, PAK2, NGEF, BUB1, ERN1, PMP22, CSF1, UBL3, PRUNE1, POLE4, TXNDC16, WTAP, MEP1B, STYX, UBE2E2, ATG3, AVPR1B, PDGFB, ACADVL, ACADL, S100P, UCHL1, PSAT1, PTP4A1,
FKBP1B, UFD1, N4BP2L1, B4GALT1, ATXN3, PSMA6, MBD1, PRKCI, DNAJB4, GAP43, CYP51A1, BMAL1, IL23A, TNFAIP3, TNFSF11, SLC6A6, MVP, IL3, RUNX2, HRAS, VIPAS39, HLA-G, NAPEPLD, BLOC1S6, ARHGAP45,
PLS1, SDAD1, BLMH, TRIM38, NHERF1, NFAT5, NOL3, PTMA, FMO3, FUBP1, TFDP2, ARRDC2, CD151, TOPBP1, TIMP3, CA2, KRT19, AKR1C1, CXCL12, BCL3, MXD1, KCNJ11, C1QBP, CD52, PSMD4,
APOH, GGH, CSE1L, ELOVL3, TTC23, GALNS, RASGRP2, CDYL, CBX6, DVL2, TRPM6, STEAP2, SUMF1, MED10, SLC25A45, SLC6A18, SLC25A12, PHKA2, L3MBTL3, RARA, ALDH3A2, TXN2, ECE1, MAPK10, ERP29,
HNRNPA2B1, APEX1, CDKN3, TSPO, UGT2B7, C8B, ACY1, DAPK3, ATP5F1E, PDCD5, ARRB1, DPYSL3, UBE2B, TJP2, BAAT, PSIP1, RHOQ, GLS2, ARHGEF7, PNPLA3, IQGAP1, RCAN2, ATP7A, LYN, PLOD2,
ACOT2, LIFR, RSPRY1, ACBD7, RAC1, THRSP, SLC6A20, MXRA7, PHF1, ULK2, GNG4, SLC66A2, NFX1, SELENOS, DEPDC7, MMP10, MAP3K8, PGAM1, PFKP, NFIB, BBOX1, ADCY7, FXYD5, TRPV6, MEOX2,
VAT1, GBP1, GSTA4, GSTA5, ADIPOR2, MAT1A, DGAT1, DBP, PDE4B, CDC34, ATAD2, HSD17B11, HDAC4, RIOK3, COTL1, CACYBP, CCPG1, CLDN2, RANBP1, CCS, DLC1, HSDL2, PPP1R3C, EGLN3, ANPEP,
CYP3A7, LEF1, TTK, DECR1, NACC2, MPC2, HCLS1, NUS1, CEBPA, CSTF2, SH3YL1, SLC25A24, BIRC6, SMC6, HES1, NCOA1, PLD1, EEF2KMT, TRMT44, OCIAD2, GEMIN8, TMIE, SOCS7, ITGAV, VNN1,
SDC2, EXO1, LPIN1, GSDME, SERPINB9, IFI44, AK3, LGALS8, FCGR2A, ORM1, HBB, APOA4, PLIN2, ATF2, SLC1A5, ABCB9, SKI, DCAF8, NCKAP1, SLC25A23, GYPC, SNAP29, NAA38, H6PD, FANCI,
DSC2, NET1, LRG1, PTPRK, HSPB6, PSMC3IP, CCL4, MGP, OCLN, COMT, PTX3, UGT1A9, PTGR1, ARG2, B2M, FCER1G, NAT8, GPT2, CRIP1, PTMS, CDK7, SLC25A5, RPL23, IRF7, PROM1,
NAMPT, SLC10A1, ABLIM3, CST7, TTLL11, PITPNA, CLPX, DCAF11, EZH1, RYBP, PRODH2, TRIAP1, ZBTB18, ANXA11, HNF1B, RNF183, FDPS, STAT5A, SLC29A1, LCAT, GATA6, CYP17A1, DCT, IFI30, PLA1A,
HPN, CLCN3, IRAK2, TM4SF1, IFNGR2, TNFRSF1A, PRKCA, THRA, ACADM, FOXM1, ATRX, IGFBP6, ACOT1, MAF, PDSS1, HSPB3, GFOD1, SUV39H1, DNAJC5, PRKAG2, COPE, PIP5K1B, PLLP, ADSS1, CMTM6,
CDH2, CDR2, PNKD, FAABTP, DEPTOR, NID1, CSAD, SHMT2, FLCN, FLNB, KAT2B, DNAJA2, DBN1, DLAT, ENPEP, CCNL1, ATP5MC1, SLC38A2, MAD2L1, DBI, FGF7, HEXB, FKBP4, PHLDA1, INSR,
CCNI2, SLX1A, ZFAND6, SARAF, DTX3, NPVF, ARL15, TRIM2, TNFRSF12A, AURKB, GLRX, SLC12A2, CYB5A, MSH6, RBPMS, PC, PCDH7, ANKRD12, MAP3K6, PEPD, RPS27L, AGTRAP, MYCBP, RRAGD, TBL1X,
FMOD, RRM1, TKT, CBR3, IFIT1, PSMA5, HNRNPH1, GRPEL1, ASPA, MSN, NME2, KPNB1, RAD23B, CHORDC1, ILK, MTSS1, STAT2, CASP4, CPT2, TUBB3, EFNA1, GNAS, CES1, PRTN3, ATP5ME,
CLK4, NBR1, ST8SIA2, SURF4, BORA, CLCN5, EIF4G3, PNISR, LMO4, CYB5R1, MED13L, PSMD12, PRKACB, CD8A, FOXQ1, GBE1, GLA, SORL1, STIP1, TFF1, TMEM68, TMEM108, MTHFSD, ADCK5, PRRT1,
FASTKD5, OMA1, SPATA2L, IL12A, CFB, SLC19A1, DST, NCAPG2, BAMBI, ANG, SPON2, ATP6V1A, GAS1, FOXN3, TIAL1, CD24, TMTC2, POLE3, PIP4K2A, TNRC6A, DNAJB5, TUSC3, FLI1, RNF43, FOXA3,
NEAT1, STK17A, SAP18, DNAJC9, MLLT3, TNFRSF14, SMC3, FAIM, PANK1, KRAS, NGFR, PECAM1, CD83, ARC, SQLE, IL1R1, MAPT, USP18, TXNL1, SLC25A25, VCP, IVNS1ABP, CYP2S1, ADAMTS1, FYN,
RBM24, SH3GLB1, NEK4, PAFAH1B3, SRPRB, TLDC2, STK38, PLXNB2, SNAPC5, KIF9, EPN3, LYPD6, BIVM, ADCK2, NUDT18, YWHAB, FUS, DNAJB6, RPS6KA1, PRMT1, ZBTB16, FMO2, AKT2, XRCC3, KIFC1,
OGT, IGFBP7, AK2, MELK, SOX17, H1-0, TUBA4A, SCARB1, CD14, MEIS2, LHX2, REV3L, BPTF, PALS2, EPS8L2, SERPINA10, NDUFS5, ZMYND8, FOXC1, MACROD1, PLPP3, GAS6, MAP1B, TNFRSF21, CD59,
CAPG, PLK4, ADK, BHMT, IL33R, CREG2, HAVCR1, KLHL27, FBXL3, OSTF1, SLC19A3, PLEKHM1, GPR107, CRLF3, PTK2B, CLDN10, SPAG1, ABTB2, CPM, PELO, MFN1, EFEMP2, FXYD1, RHO, LGR5,
TDRD7, SLC23A1, RBM14, FNTB, WNT11, AGL, BCKDHA, THBD, IL13RA1, LAMP2, SHCBP1, PSMC4, ASF1B, CYP2A6, TGFBR1, FKBP1A, TRADD, EEF1G, BARD1, SLC16A3, PAICS, TMEM97, XRCC4, GPM6A, TAF9B,
PAQR9, SLC31A2, EFHD2, ACSM3, ITPKA, CD81, STAG2, MPZ, TFR2, DCBLD2, CHRNE, LRBA, DPP3, EEF1A1, PHGDH, PER2, NUSAP1, HADH, TTI1, CACNG6, CPLANE2, SLC60A2, PDILT, GPC2, SLC75A1,
TM7SF3, AMDHD2, SENP7, GPAA1, NPRL3, RTCA, PLCXD1, PYROXD2, SWAP70, OGFOD1, HYI, XRN2, IGF2R, EPHA2, PAWR, CLIC4, COL5A2, LDHA, CD40, PGF, MMP12, VDAC1, CLMN, MAPKAPK3, WDR1,
CTBP2, STBD1, CDC14B, TCF12, PGM2L1, CHD2, CAP2, H2BC4, SLBP, CPNE8, TENT5A, TUFM, ACOT4, RAI14, COX8A, USP1, SCNN1A, BAG3, CD38, CDKN2C, LTF, DFFA, BAG1, NRAS, SULF2,
DHRS4, PSRC1, PTPRF, MAP3K5, BRCA2, ITGB1, PLTP, CDT1, HMGA2, TSC2, NDC80, ADCY6, CERS4, NIFK, LARP4B, HECTD2, MICALL1, MICALL2, TXNRD3, SLC25A30, LYZ, PARD3, BDH2, DEK, EIF3C,
PIAS1, ARL4D, ANK2, LGR4, IFI6, GTPBP2, NDUFA5, FAM107A, MAPK7, MET, ATP5F1B, FABP3, MCM5, IL13, RHOA, EBP, LCK, POSTN, SLC39A8, BACE1, AVPR1A, PIK3CA, FTL, PLAC8, SLC4A7,
POLD4, PNN, ARHGAP29, CPD, TRIM24, CSNK2B, LYPLA1, CTPS1, HMGN3, GPR137B, ATXN1, SERP1, MBNL1, CRYM, CUL3, HEBP2, MYOF, ST3GAL6, FADD, MGLL, HTATIP2, CYBB, SLC39A14, TFPI2, DUSP10,
INHBB, ZMAT3, TEK, SLC25A4, CLUL1, HERC5, CACFD1, ZNF552, GTSF1, CHST13, TXNDC15, RASA2, PABIR2, FANCB, B4GALNT1, ISLR, AGPAT5, PRPF18, CUBN, SCCPDH, SNRPE, RAB43, PRSS16, DYM, CNOT7,
PHB1, DHCR24, DDC, NOS1, HIPK2, PNP, RND1, SLC12A1, SCN1B, RANGAP1, SLC6A12, CUX1, NTSR1, COCH, FLOT1, S100A1, XAF1, CLTC, ARF4, MEX3B, ANXA3, TLR2, RELN, HBP1, TGFB3,
TNNI3, AHNAK, RUNX1, GCK, KEAP1, LHB, ITSN1, TMED2, CD53, EEF1D, DHX9, WDHD1, FZD5, TPMT, CCT7, GSPT1, ESM1, RRBP1, PPP2R2C, CHST11, RNF125, NEDD1, SYNM, RND2, DIABLO,
CCNY, SLC49A4, G6PC3, MICA, PLK2, AP1M2, VPS41, HEMK1, SEMA3E, BTBD2, HSPA1L, PPP1R12A, KDR, ILF3, PLA2G12A, IL4R, ACBD3, MEST, SLC38A4, ACTR3, CYLD, P4HA2, PZP, SLC25A3, SON,
SQOR, CRY1, SUCLG2, XRCC5, CDCA8, CENPE, RTN4, SOCS1, HSPA7, FGB, PROSER3, SDR9C7, HCP5, CSF3, LIF, MCM10, ADAM15, RSRC1, PMM2, APBA3, KANK4, MFNG, OSBPL10, MLF2, ATP8B2,
RAB1A, PLIN3, NDUFA10, PPIL4, CEMIP2, MIS18BP1, SUMO3, CAPN7, EHMT2, RDH11, CD274, DACT1, SMO, RABGAP1L, LIMA1, PKP2, KDM3A, TSPAN8, PPP2R2A, ACOX1, MGST1, NR1D2, SLCO2B1, CENPA, GSTM2,
TNFRSF1B, HSPA4, RNASEH2A, MAP4, DDX5, EI24, PLP2, NPR1, IRF6, PELI1, SEPHS2, ELOVL2, IL15, UPP1, IDH2, ATP2B1, COPS4, TMEFF1, KLF1, ICMT, PIK3C2B, DDX50, DCLRE1C, CHDH, MMP23B,
QTMAN, NT5C2, NOL8, RNPS1, ZNF207, RBM17, ECE2, PXK, PKN2, OSBPL8, BLVRB, DNAJB9, ITPR1, VCAN, MRPS6, RPL3, UBE2L6, SLC13A2, GAB1, FRZB, MMUT, RBM39, STX3, KLF15, IQGAP2,
ALDH9A1, RPN2, EIF4B, NABP1, MCM2, TTLL10, NR2E1, ZFAND5, CEP20, RTCB, ABCC12, PSD4, WNT4, FEN1, MAFB, DUSP4, RAB8A, RBM4, ORC6, ZCCHC24, HFE, RIN3, HNRNPA1, LIN7B, APBB1IP,
EMP2, SKAP2, LAD1, CEP170, IGF2BP2, MANBA, TRAF4, DYRK3, CTTN, KDM5A, CHD1, CDK12, DENND5A, RIPOR2, IMPA2, CUL4B, ZDHHC14, RBBP8, NDUFC2, C2CD2, COMMD3, MYO5A, SOCS3, CKM, SLC31A1,
CCL11, A2M, RASA1, SDS, RASGRP1, PINK1, ALDH18A1, IFIH1, SP3, CRK, DICER1, HIVEP1, IL16, GPSM2, HNRNPDL, PGK1, DENND2B, DEXI, FGFR1OP2, SSB, RAD51AP1, PUS3, UCHL3, FEM1C, CENPW,
NAPA, COPG1, NEB, SAXO6, TLK2, SNRNP25, SAMM50, KMT2E, CYP2U1, DCUN1D4, GGCX, PEX12, SH3PXD2A, GLS, PHLDB3, MUSTN1, FMO4, NADK, TGIF2, PTTG1, NLRP3, PECR, PPIB, RPA2, TSC1,
MPG, RAB14, CLDN7, ST3GAL1, ITPR3, CADM1, ITGA6, AGER, KBTBD7, RBM26, KLF2, UGT3A1, PRDX3, IQCB1, AOX1, EXO5, TMEM231, PIGY, CFD, RIPK1, GLIPR1, FZD7, GSK3A, MAP3K7, ACAT2,
CSNK1D, TPM2, SCN5A, PON2, ALOX12, MVD, UQCRC1, SPSB1, LTA, MASP1, HTRA2, GBP2, BEX1, CBLL1, PCBP4, GAB2, PLXNA3, ASB13, ROBO4, NETO2, SRP72, EFNB3, CPEB1, VIL1, TCEAL8,
ECHDC3, GLCE, LYSMD2, FOSB, SST, RGN, CCNF, ERRFI1, HLA-B, RGS1, GRK5, ELL2, ANK3, PBX1, ETFB, TIMELESS, LASP1, ARHGDIB, SLC25A1, GM2A, HAO2, SNCB, REST, ARHGAP24, ME2,
DDX39B, HJV, WWC1, HEXIM1, OSBPL3, SRSF7, TM6SF1, MBD4, AP2M1, PHLDB2, ATF7IP, LAMTOR2, RNF144B, SORBS1, HNMT, CXADR, CAV2, PGM1, HRK, KIF22, CCT3, COL4A2, DAP, HEY1, ZBED1,
FOXO3, PSEN1, SDC4, HOXA3, CTU2, UBXN4, SLC17A9, MAP3K13, MAST3, AR, CTSC, RELB, FBP1, FBXO32, CCT5, NIBAN1, DCK, FSTL1, KCNJ8, GCNT1, KIFC3, EPRS1, ITPK1, ASGR2, TIMM13,
CLINT1, WDR12, PXMP4, GNG2, INPP5D, KIF2A, GTPBP4, WLS, PITPNM1, RALGPS2, ISOC1, PI4K2B, BAZ2B, PCBP1, DIO1, PRKCZ, ESR1, CTNNA1, ATP1B3, RARB, CENPF, HLA-A, KLHL7, DAPK2, KANK1,
CEP57, RUVBL2, PHB2, NDUFS2, RPL27, SEMA4D, RAD17, CD2AP, ALG2, FCHSD2, NUDC, MYADM, PTRH1, REEP3, LARP6, MFAP2, TAOK3, SEC23B, METRNL, ZCCHC7, SLC48A1, PLA2G2A, NPTXR, NFKBIB, ZNRF2,
TRAF7, MRO, UCP1, HMGXB4, PDE6A, SOX9, MDP1, ARHGAP9, GRAP, TOP1, ASB7, CAPSL, ANP32A, BDH1, PXN, PPP4R2, KMT2A, LAMC1, PTPRD, EIF4A2, RPL13, PTN, BGN, SELP, EIF4E,
RPS6KB1, AKR1B10, CDK6, PDK2, EPOR, CCT2, EIF4A1, LY6E, ADIPOQ, CHCHD6, RPL9, ACAA2, TPM3, HAL, GPC4, PRMT2, RFC1, UQCR11, SAR1A, RHPN2, PLSCR4, CHTF18, CCRL2, SEPTIN4, PLEKHO1,
PPP2R5C, BBS4, PLEKHA5, ECI2, GTF2IRD1, STAR, ROCK2, AS3MT, PEX11A, TDO2, ATP8B1, CROT, SELENOW, SIK1, BCAR1, CAMK4, TUBB2B, IL11, ABL1, SKP2, HSD11B1, TAFA5, DNAJC8, ACSF3, ANGEL2,
PM20D2, MYL10, ACVR1, GGPS1, CD302, NPC1L1, PRKCD, MARS1, CDS1, SH2B3, DLST, GIPC1, PBLD, PPAN, RGS8, RNASET2, RACK1, TCEA3, H3-3B, TOB2, MACROH2A1, AK1, RHBDF2, PIN1, GPRC5C,
FARS2, INTS6, CTPS2, COQ3, KIF20B, ASPH, SLC16A2, E2F2, CALD1, KIT, IL1R2, GLUL, GLO1, PTGIS, CDC25C, FKBP11, SIGMAR1, ITGB7, FAM20C, PPP2R1B, SDHD, CAPZB, ARRDC4, STK4, RBM5,
SERTAD2, EEPD1, AQP11, MAOB, STK10, PDGFRL, CLN8, CREB5, PBX2, MYO1D, SLC44A1, MNS1, DNAJC2, SNRPB, SLC35D1, RPS14, USP3, LPL, NCOA2, FGFR3, SERPINH1, MCM3, MTUS1, CSNK1A1, NCAPH,
TRAF2, NQO2, FDXR, ZBED3, CCDC138, UPK3A, ARL8A, ATP23, TESK2, MIMS2, MCM4, GUSB, S100B, NMI, SPRED1, MAPK4, SYNPO, CAMK2D, CCAR1, ZMIZ1, DDX39A, CTNND2, AGPAT2, ETF1, TNS1,
NCF4, COQ8A, TIMM23, EIF2B4, PALM2AKAP2, AKR1D1, SEMA3B, GPM6B, VASN, ACSL5, PRKAA1, NPM1, ARNT, CDCA2, GUCY1B1, GNB1, NOLC1, SPAG5, SLC5A5, KCNA7, TMEM161B, G3BP1, AQP2, TBK1, ETHE1,
ADCY9, TMED9, DSCC1, ARHGAP26, GALNT10, GALNT3, EIF4EBP2, MAP3K4, TIE1, FOXJ1, ANKRD11, BACH2, ELK3, DRAM1, MEF2D, ADD1, HAT1, HAO1, JAK2, POLB, GRIA2, TCP1, ITGB5, CALB1, MT2A,
ANLN, ADORA2B, HLA-F, ALG3, TTC17, WBP2, EDA2R, WWC3, RNF2, DRAP1, CCDC69, ADAMTS15, CYP26C1, RHNO1, TMPRSS4, KIF16B, THUMPD1, TERT, FABP5, MYH7, OPA1, PEBP1, HPX, MATN2, EXOSC8,
PIK3C2A, NPAS2, MAN2B1, COL5A3, PSMA4, CLEC2D, FARSB, EPHB2, UBE2I, STC1, RPS6KA3, AIFM2, PDLIM3, EHD1, TBX21, LTBP4, MAL, FRMD4B, CSK, SERPING1, LY6D, KIF5B, MTR, CDK2AP2, CBX7,
ENAH, SEC62, FGG, CYP7B1, ABCG5, PVR, ELN, NCAPG, CYP26B1, CAMK2B, MTTP, RSRC2, TUBA1C, RBM25, AARS1, ARPP19, CHN2, PSMA3, HLA-C, NUP88, PMS1, AKAP13, FGD4, CARD10, MPST,
TIMM17A, RTKN, SLC9A3, SF3B1, BAIAP2L1, CXCL5, SERPINA1, FAM13A, BLTP3B, ZNF148, FCF1, NUFIP1, ZC3H3, MEGF9, APOOL, TSTD1, NLE1, THNSL1, CPA5, KATNB1, KHDRBS3, MAPKAP1, MORC4, CKS1B, ADAM17,
OGDH, GPER1, ASAH1, TNFSF9, TALDO1, ATR, TUBB2A, INSIG2, C1QA, CYP27A1, ACLY, ITGAM, IGF2, SCD5, CFH, PTPN11, ARHGEF2, NEFL, PLK3, TRIM63, TFF2, PITPNC1, SCN1A, MAP7, DACT2,
KIF4A, PRPS1, MYO1E, TRA2A, AMD1, FBXO9, WNK1, ACVR1C, HGD, ADAMTS9, OSBPL1A, NCALD, RIT1, KLF13, KLF11, AASS, GAS2, UGT2B15, ITGA2, AXL, SLC22A4, TACC3, SLC25A20, CD47, ID4,
DRD2, ACVR1B, MAPRE2, FKBPL, DIS3, AEBP2, PLRG1, HSPB9, H3C8, PUM2, PPP1R7, TASOR, AQR, LYVE1, SLC26A5, PYCR3, TMCO1, STAC3, TMPRSS6, RABAC1, DENND4A, SH2D3C, CBR4, DHX30, OIT3,
FAM89A, SAV1, EFNA2, COL4A4, LCMT1, WSCD1, TRHDE, STARD8, CYP2J2, CD34, POLQ, HSP90AB1, NUCKS1, SERPINB1, PPP1R14A, STEAP1, ASGR1, TAX1BP3, PMVK, DNAJB11, RAB20, PSD3, ST14, MLLT11, CD93,
SMPDL3A, RALGDS, ATP6AP2, FRMD4A, SRPK2, TPP2, DLGAP5, H1-2, ACTC1, CXCL14, SLC1A4, NPY, SELENOP, NR5A2, COL6A1, F2RL1, SMAD4, TNFRSF9, PARK7, GSTK1, PNPLA2, BRIP1, MYCBP2, AUH, NUP153,
F12, CSTA, RAB8B, KIF18A, GNB2, ATP5MC3, ZAP70, MACF1, PASK, MAPRE1, RAB4A, ABHD5, GALM, GNL3, TARS1, COX7B, PTPRE, NMRAL1, RHOT2, KLHL9, ZMYND11, NELFA, MRM2, CPSF1, FLII,
ATP6V1F, PSMB5, NKIRAS1, GTF2H3, HK1, MAD2L2, TUT4, SH3GLB2, RPL6, PHC2, NEK7, TBPL1, PPDPF, IGDCC4, SMG1, GPD2, XPOT, SPPL2A, XPA, PMF1, REPS1, FIP1L1, SLC22A15, ACP6, RASD1,
RBL1, POMGNT1, FAM13B, IL20RB, VDR, EDN2, GRK3, SDHB, FXYD3, COX6B1, RPL15, SORBS2, VSNL1, NECTIN3, NEK6, ANGPTL2, DBT, NUDT4, YARS1, SRPX, RBMS1, CYP39A1, IKBKG, PTGER3
